Organism: Homo sapiens
Source: DSigDB
Evidence: approved drug, PubChem bioassay activity

Targets (9):
- PLA2G1B (phospholipase A2 group IB)
- CYSLTR1 (cysteinyl leukotriene receptor 1)
- POLI (DNA polymerase iota): Potency 44.6684 uM
- AHR (aryl hydrocarbon receptor): AhR Potency (uM) 21.9584 uM; Potency 23.7101 uM
- POLH (DNA polymerase eta): Potency 213.313 uM
- PPP1CA (protein phosphatase 1 catalytic subunit alpha)
- POLK (DNA polymerase kappa): Potency 84.3679 uM
- ATG4B (autophagy related 4B cysteine peptidase)
- ATAD5 (ATPase family AAA domain containing 5): ATAD5 Potency (uM) 28.7255 uM

Compound: MONTELUKAST SODIUM
